# muscle tissue development

Organism: Homo sapiens
Source: miEAA, miRPathDB GO Biological process mature

microRNAs (57):
hsa-miR-1-3p, hsa-miR-101-3p, hsa-miR-125a-5p, hsa-miR-128-3p, hsa-miR-130a-3p, hsa-miR-130b-3p, hsa-miR-140-5p, hsa-miR-141-3p, hsa-miR-144-3p, hsa-miR-145-5p, hsa-miR-146a-5p, hsa-miR-155-5p, hsa-miR-15b-5p, hsa-miR-181a-5p, hsa-miR-195-5p, hsa-miR-196b-5p, hsa-miR-199a-3p, hsa-miR-199a-5p, hsa-miR-19a-3p, hsa-miR-19b-3p, hsa-miR-200a-3p, hsa-miR-200b-3p, hsa-miR-200c-3p, hsa-miR-203a-3p, hsa-miR-204-5p,
hsa-miR-205-5p, hsa-miR-206, hsa-miR-21-5p, hsa-miR-26a-5p, hsa-miR-27a-3p, hsa-miR-27b-3p, hsa-miR-296-5p, hsa-miR-29a-3p, hsa-miR-29b-3p, hsa-miR-29c-3p, hsa-miR-3201, hsa-miR-331-3p, hsa-miR-339-3p, hsa-miR-33b-5p, hsa-miR-34a-3p, hsa-miR-34c-5p, hsa-miR-424-5p, hsa-miR-429, hsa-miR-451a, hsa-miR-4791, hsa-miR-494-3p, hsa-miR-495-3p, hsa-miR-497-5p, hsa-miR-574-3p, hsa-miR-582-5p,
hsa-miR-590-5p, hsa-miR-607, hsa-miR-6740-5p, hsa-miR-6761-3p, hsa-miR-6825-3p, hsa-miR-9-3p, hsa-miR-9-5p
